UBE3D (Homo sapiens): relations recorded in MSigDB transcription factor motif sets

UBE3D has its expression controlled by IL10; MEIS1; MYC; SP1; TGIF1.